Transcription factor: Chd8 (chromodomain helicase DNA binding protein 8) (part 3 of 3)
Species: Mus musculus
Database: TFLink, small- and large-scale evidence

Targets, continued:
Mpst, Tgoln1, Grwd1, Styk1, Il16, Zfhx2, Zfp101, Dennd10, Zzef1, Dnajc30, Zranb1, Rptor, Xpnpep1, Rtl6, Akr1a1, Hs1bp3, Nudc, Ino80e, Pdxdc1, Farsa, Coa7, Enc1, Slc36a1, Anapc2, Ddt,
Mif, Ddb2, B9d2, Cdk7, Lrrtm3, Emd, Cenatac, Tmem101, Aak1, Ap5s1, Gpbp1l1, Ercc4, Donson, Slitrk3, Cntfr, Ubxn1, Ccdc124, Zfp568, Vps41, Sh3gl1, Qtgal, Ercc5, Sh3yl1, Ube2q1, Dcaf4,
Ccdc88c, Pip4k2b, Cass4, Bst2, Fancf, Cmtm8, Gm11175, Ydjc, Tstd2, Ptpn23, Pld2, Mrpl44, Ptbp1, Serinc1, Zfp579, Wfdc3, Sf3b3, Def8, Ube2s, Tm9sf2, Sirt4, Rpap3, Amdhd1, Zfp709, H1f3,
Wdr41, Arid1a, Lonrf3, Dnm3, Zfp771, Smarcal1, Kdm8, Fam171a1, Alg8, Eif4a1, Rtcb, Trim35, Rad23b, Osbp, Btaf1, Dnah17, Camta2, Eif3h, Phf5a, Wdr5, Utp11, Zc3hav1, Pin1, Atrn, Cd44,
Zfp787, Med21, Zik1, Hk2, Amdhd2, 1810024B03Rik, Cmc4, Xpc, Fgfr1op2, Pdcd11, Phb1, Dhrs11, Nop56, Map3k11, Cep112, Zbtb33, Unc13d, Hp1bp3, Lamtor1, Dph7, Patz1, Dnajc18, Rce1, Niban2, Slc66a3,
Aip, Cog2, Malsu1, 2700049A03Rik, Trim17, Slc35a5, Vipas39, Phf7, Brap, Agbl3, Heatr5a, Sucla2, Dpy30, Zfp607b, Chek2, Zpr1, Pigw, Zhx3, Zup1, Ldb1, Sgo1, Wdr13, Selenot, Eri3, Rsl1,
Abraxas2, Mrps9, Mia3, Nat8f1, Zfp113, Alyref2, Slc33a1, Klhl36, Chsy1, Hsd17b10, Rab29, Chid1, Soat1, Pank2, Ywhag, Ppp2r5b, Cfap69, Pdzd2, Cox18, Fubp3, Ttc16, Ap3d1, Pik3cb, Slc25a29, Fam219b,
Tmem237, Usp24, Lzic, Iftap, Casp2, Enpp3, Hoxa9, Taf11, Rpl27a, Nme6, Acp3, Strip2, Tmem128, Mettl5, Rps6ka5, Ankrd40, Mphosph6, Mrpl36, Arvcf, Zscan25, Snapc5, Fancl, Adipor1, Mbnl1, Ark2n,
Setx, Slc25a38, Tecpr1, Acaa1a, Trp53bp1, Hsd17b7, Crtc2, Syngr2, Tgfb3, Zfp703, Susd6, Wdr11, Mier2, Cenpt, H2ac11, Mcts1, Akt2, Timcc, Rc3h2, Mrps18a, Pdcd2l, Cpsf1, Trip13, Naip5, Brd7,
Yif1b, Kcp, Mpzl1, Rabggta, Rpn1, Dusp4, Satb2, Ttc13, Tpd52l2, Mief1, Sfpq, Nedd9, Psmd5, Cdkn2aip, Dars2, Bmx, Zfp658, Cipc, Rere, 1810062G17Rik, Fam110b, Set, Mbnl2, Get1, Rnaseh2a,
C130050O18Rik, Lrrc59, Gaa, Jmjd6, Zfp595, Usp19, Ftdc1, Ddx10, Bccip, Mapkap1, Hnrnph3, Kif9, Spry2, Cyth4, Golga3, Slc25a42, Adck5, Rpl8, Kbtbd6, Sorl1, Zfp58, Gpalpp1, Smim11, Cand1, C1qbp,
Prr11, Gm5464, Taf5, Clock, Efcab7, Kiaa0895, Trmu, Champ1, Casp3, Cyc1, Zmynd12, Malt1, Whamm, Naip2, Ppp1r37, Supt7l, Psmg1, Nup85, Anp32a, Gemin2, Ikbke, Cpne5, Sema4d, Zfp143, Cped1,
Lrrc27, Rnf34, Becn1, Abhd4, Gstz1, Naxe, Cwc25, Iqck, Prps1l3, Phf14, Paxbp1, Wrap53, Ythdf2, Anapc1, Myt1, Rexo2, Rps12, Cst3, Bcr, Txnip, Rab3gap2, Tst, Naf1, Ica1, Hddc3,
Zfp810, Adam12, Nckap5l, Serp1, Tmed2, Trap1, Kat6a, Yju2, Glmp, Adra2b, Eif3c, Inpp5f, Usp40, Cdc42bpb, 1700010I14Rik, Flcn, Pi4k2a, Wdr36, Mcrip2, Kif26a, Rasa3, Bid, Kctd2, Stx16, Slc35g1,
Elmo2, Nadk2, Cul9, Kmt2a, Ttc9c, Tfeb, Commd6, Brms1l, Esco2, Gnl3l, Trappc2b, Sod1, Snw1, Rps15a, Asap1, Gigyf2, Ube2m, Lims1, Slc9a4, Ipo4, Sod2, Timm50, Fam171a2, Cux1, Pyroxd1,
Crlf2, Cyth2, 4930447A16Rik, Ep300, Hexa, Mrpl53, Pcgf2, Zfyve19, Syt11, Gpr137c, Rabac1, Sh3glb1, Nme1, Chchd1, Prkaca, Arhgap26, Arpc4, Gorasp1, Atcay, Snrnp200, Eif3j1, Magohb, Clcn6, Eapp, Sigmar1,
Slc22a15, Commd5, Iars1, Psmb6, Mrm3, Ndufa1, Wwp2, Chst2, Incenp, Nle1, Dtnb, Dcun1d4, Pdia4, Mff, Usp47, Uba5, Phf13, Wrn, Elane, Eif2b4, Lrrc8d, Zfp536, Lrrtm4, Snx4, Ranbp9,
Abi2, Flywch1, Serf2, Polg, Setd5, Dlg3, Zscan22, Gdpd1, Socs2, Ano6, Nrf1, Myl12a, Rlim, Amph, Ap2s1, Fbl, Yipf6, Nudcd2, Mkrn3, Pcyt1a, Tmem39a, Smurf1, Dok3, Maskbp3, Zfp51,
Dcaf13, Egr2, Ccnb2, Mat2b, Slc6a6, Mars2, Mybl2, Dolpp1, Gmeb1, Chfr, Rnf144a, Tmem147, Ado, Zfp81, Rpl7l1, Zfp322a, Hdhd3, C5ar2, Ewsr1, Zfp369, Trnp1, Ppil4, Mcts2, Cnot7, Hcar2,
Ier2, Celsr2, Gm5447, Yrdc, Vps35, Pou2f1, Mt-Cyb, Txndc11, Eif2s2, Crk, Zfand4, Adamtsl5, A730061H03Rik, Mcm3, 4933406P04Rik, Rpl21, Lmo4, Zscan12, Hikeshi, Tmub2, Ogdh, Best1, Gm21981, Lrrcc1, Faf2,
Foxk1, Inpp5d, Pxn, Sugt1, Smad7, Irf2bpl, Bola2, Wac, Bhlhe41, Zfyve26, Kcnh1, Amz1, Zfp11, Itgam, Thap1, Ubiad1, Atg16l1, Dgcr2, Slc25a39, Haspin, Arhgap1, Tmod3, Hps4, Nmt1, Sys1,
Coq8a, Yipf2, Hmg20a, Get4, Psmb2, Pfdn4, Chd2, Agl, Ephb1, Cndp2, Ezr, Klf13, Tjp3, Npcd, Tnrc6c, Rtca, Armcx5, Rae1, Apip, Clec16a, Cecr2, Atf6b, Tmem106b, Cops8, Pex7,
Harbi1, Ralyl, Tecpr2, Mrpl16, Acbd3, Rpain, Ccdc134, Nfix, Npy2r, Necab2, Maco1, Reps1, Kremen1, Tmem260, Cwf19l1, Smg9, Hdhd2, Klc1, Dmd, Spr, Armh3, Prr3, Zfp280d, Elovl2, Tmem191,
Myo6, Acox1, Dpagt1, Crmp1, Ogg1, Ldah, Catsper2, Ap3m1, Ets1, Orc6, Stard4, Creld2, Tm7sf2, Trim8, Mat2a, Spns2, Coq3, Zfand2a, Tfpt, Idua, Polr3f, Ifrd2, B3galnt2, Trmt44, Ift122,
Prep, Diaph1, Mthfr, Pex1, Hcn1, Cnpy3, Gpatch8, Itch, Nusap1, Smad1, Polr2c, Rad9b, Itgb1bp1, Cep97, Pnpt1, Pik3r5, Vdac3, Tpk1, Ap1ar, Pdcd6, Ldha, Ino80d, Med26, Miga2, Skil,
Pfkfb4, Mindy3, Rpgrip1l, Kpnb1, Yjefn3, Gm10549, Timp3, Zbtb4, Snrpf, U2af1, Wbp2, Dapk2, Plekha1, Hace1, Ube2ql1, Col23a1, Nfia, Zfp61, B230217C12Rik, Trim23, Prkch, Sephs2, Gpx4, Rin3, Tpx2,
Ppp1r12a, Gtf3c2, Cdkl3, Dhx35, Nme3, Naa16, Uchl3, Atp5f1a, Gdf5, Tbc1d10b, Gdi2, Gata2, Spats1, Tex264, Rpl36, Nktr, Cdc37, Mrpl34, Aktip, Gsk3a, Rabl2, Cebpz, Gpam, Pigc, Rxrb,
Dnajb12, Itga2b, Mlkl, Fcor, Ccdc137, Vhl, Rcbtb2, Txnl4a, Hus1, Rpl18a, Usp22, Rsph3b, Vrk2, Bclaf3, Crebzf, Phf12, Fam111a, Rffl, Ubald2, Hp, Slu7, Cntd1, Zfand6, Mrpl12, Idh3b,
Yipf4, Zbtb35, Esco1, Selplg, Gm42688, Ormdl3, Gramd1b, Kif11, Prr12, Dynlrb1, Ap4b1, Ccni, Man2a2, Mtnap1, Rplp0, Pdcd4, Scnm1, Gtf2h2, Btk, Ccne2, Rtn4ip1, Casd1, Cwc15, Trpc4ap, Ndrg3,
Skida1, Ssr4, Taz, Rps26, Sh3bp5l, Mageb3, Rell2, Cstdc2, Ramacl, Rprm, Hsp90aa1, Coasy, Apbb2, Aars2, Tm9sf1, Qpctl, Tdg, Tmem33, Zbtb6, Usp3, Gps2, Zfp865, Golgb1, Tmem67, Plcg2,
Myo9b, Efna1, Zc3h10, Gna15, Siah1b, Gm27021, Srp19, Rbm15, Psd, Cstf2t, Hecw2, Atp6v1e1, Ddah2, Ulk3, Hypk, Hmgxb3, Anp32b, Snx13, Lama1, Pan2, Sp4, Ccnc, Nono, Plekhg4, Tnfaip3,
Ap4m1, Sh3glb2, Ube2e3, Gna11, Psmg2, Rbbp8, C2cd2l, Nol11, Ddo, Rexo1, Sra1, Vgf, Ctdsp1, Osbpl7, Pik3cg, Arid4b, Gtf2f2, Nek11, Stat6, Nabp1, Lin7c, Ccdc126, Prrc2c, Ppp1r21, Adcy9,
Snx12, Aftph, Erc2, Srrm2, Notum, Cpsf4, Usp14, Prickle4, Cnih1, Cfap57, Akr1e1, Hoxa1, Nagpa, Poglut1, Morf4l2, Gm3625, Gpr19, Brwd1, Tmem270, Thoc2l, Cyb561a3, Pggt1b, Ell, Egf, Iba57,
Lypla1, Smn1, Irag1, Sgk1, Catip, Zcwpw1, Senp7, Nifk, Mfap1a, Msantd2, Ccng2, Ctu2, Eny2, Tcaf1, Zfp677, Slc1a5, Acad12, Rps6kb1, Nccrp1, Heatr1, Lss, Gpt2, Tmem42, Prepl, Ercc6l,
Elob, Ubald1, Cntnap1, Racgap1, Zbtb39, Trpt1, Rbm6, Bcl7a, Pmm2, Pcnx3, Derl1, Tbc1d13, Lrrc8b, Slx9, Zc3h12a, Smcr8, Rtraf, Mfsd8, Shprh, Ankrd54, Pfn1, Alg5, Iqcc, Cxcr4, Mindy2,
Mtor, Calm2, Rbm7, Rps6kb2, Smarcc1, Nckipsd, Tfam, Cnot2, Cpsf3, Tzmp1, Rnf19a, Snhg11, Spi1, Pdha1, Eea1, Ifi47, Nipsnap2, Zfp60, Lypla2, Scaf4, Mvb12b, Rab27b, Mtus1, Coro6, Aste1,
C1qtnf5, Nelfb, Dnaaf10, Mrps21, Rfc3, Slc5a6, Ciapin1, Stpg1, Abce1, Dab2ip, Castor2, Aloxe3, Rerg, Zng1, Ppdpf, Wdr1, Kif16b, Tti1, Dtwd1, Ppp1r8, Nrg4, Psmb9, Pcnx4, Mettl4, Tmem141,
Arhgef2, Rasgef1c, Cdc34, Bud31, Nck1, Usp38, Irak2, Zbtb7b, Sec61b, Gm20518, Herc2, Phf19, Slc35h1, Ndufc2, Asphd1, Erbin, Naprt, Zfp446, Klra17, Rufy3, Rpap1, Zfp236, Tprkb, Uchl1, Ccdc150,
Fam3c, Tenm4, Sacs, Pigf, Tlcd3a, Acbd6, Stag2, Gm29609, Slc38a8, Zc3h12c, Phactr4, Pag1, Emc8, Ndufs5, Mtnd4l, Caskin2, Tepsin, Ssna1, Suox, Sec62, Mcm3ap, Cbfa2t3, Celf2, Atp2b1, Slc39a9,
Lhx2, Hes5, Ufsp1, Adam17, Spc24, Pwwp3b, Atad1, Slc25a26, Csnk1g2, Phf21b, Ccdc107, Dpm2, Naa20, Xrra1, Lcorl, Mtnd6, Ift88, Pigu, Cacna1a, Polr3gl, Hnrnpr, Nudt5, Pank3, Bop1, Mtmr10,
Zfp532, Serac1, Gm21974, B3galt4, Zfc3h1, Sgsm2, Dst, Tab1, Tmem127, Lyrm4, Haus3, Tln1, Mettl26, Mcm8, 4930503L19Rik, Spdl1, Mtnd2, Lamp1, Xbp1, Qrich1, Sec23a, Dpyd, Zfp280b, Uqcrb, Ndel1,
Tarbp2, H2bc4, Mfap1b, Gstm5, Snx16, Rbmxl1, Zswim3, Zfp746, Gm26965, Tbc1d22b, Diaph3, Ect2, Cox14, Zscan29, Hsd17b8, Rnf220, Ptbp3, Ivd, Trim69, Zcrb1, Polr1g, AA474408, Tchp, Gm21992, Agbl5,
Atxn2l, Trmt13, Rnf11, Ubl3, Fdps, Tmem186, Llgl1, Caml, Tox4, Slc37a1, Drap1, Rpl3, Nes, Atp6v0e, Paics, Litaf, Pafah1b1, Atp6v1h, Adam11, Ston2, Hgfac, Ddx18, Tango6, Fkbp4, Ssb,
Crat, Rgs3, Slc39a7, Eif4ebp2, Arfgap1, Cblc, Slf2, Ubl4a, Timm9, Trappc5, Aunip, Cops7a, Bbs10, Cpeb3, Rala, Ppia, Tra2a, Dagla, Smg6, Ahsa2, Dpp7, Kdelr2, Slx4, Ppp2r5e, Atxn2,
Tuba1a, Tsr3, Arl8b, Atp5pd, Pomt1, Pef1, Fem1a, Mknk2, Mrm2, Lekr1, Uros, Samm50, Lsm10, Atp5mg, Ftsj3, Ankrd26, Teddm2, Odf2l, Prkcq, Plaa, Nlgn1, Nr4a2, Prpf4b, Rps27, Camsap2,
Mrpl49, Uvrag, Ccdc18, Lyrm9, Morc2a, Rbks, Zfp747, Taf6l, Sik3, Cdk5rap1, Ccdc127, Gramd1a, Top2a, Rps6, Sat2, Tirap, Aasdh, Zfp629, Epo, Coq7, Glb1l, Lig3, Ak9, Nt5m, Smarcd3,
Asb6, Fastkd5, Hmga1, Slc39a10, Hopx, Mlec, Surf6, Slc8b1, Acadvl, Slc35a4, Gpatch3, Pgghg, Spock1, Wdr38, Uqcr10, Rorb, Tnfrsf13b, Cfap97, Pdrg1, Efcab14, Cep295, Ccdc83, Myo1h, Grcc10, Cenph,
Spata17, Iqsec1, Gpcpd1, Otud7b, Ankrd46, Nova1, Uvssa, Ezh2, Hgh1, Mto1, Setmar, Taco1, Dctn1, Srsf10, Rasd1, Pogz, Pak1, Tbrg4, Atp5f1c, Gapvd1, Zfp110, Atf2, Gbf1, Clip1, Mei4,
Utp18, Nars1, Ccdc63, Nsf, Plekhf2, Pde10a, Atf7ip, Flt3, Stard6, Zdhhc7, Ugdh, Exoc3, Scamp3, Eloa, Gcat, Dennd6a, Top1mt, Erap1, Vps45, Actr8, Phkb, Pard6a, Ap5b1, Etv6, Pbld2,
Arf4, Zbtb8os, Tmem97, Grik2, Siae, Alg10, Zfp40, Wdr53, Arnt, Zzz3, Rpl38, Nvl, Gnb1l, 1110004F10Rik, Hnrnpab, Tra2b, Zdhhc3, Plekha2, Csnk2a2, Fto, Mzt2, Srrm3, Taf8, Eif4e2, Leng8,
Pradc1, Lrrc40, Tatdn2, Rnf170, Ccdc93, Dcp1b, Tmem8b, Csnk1g3, Saxo2, Slc39a8, Zfp277, Fbxo42, Cilk1, Acvr2b, Swsap1, H13, Pop5, Hnrnpa0, Gdap2, Ncf1, Selenow, Eral1, Zdhhc5, Dnaaf1, Tmem248,
Pabpc1, Zfp383, Vezf1, Dll3, Ncapd2, Lgr6, S100a8, Sav1, Esyt2, Fam117b, Gmfg, Capn10, Acox3, Psmd6, Creb3, Trmo, Mlf2, Slc19a2, Ctdp1, Rpl29, Tsr1, Phlda3, Arb2a, Slc16a6, Fabp7,
Hnrnpll, Adk, Dr1, Ift52, Tmem106c, Dusp13, G430095P16Rik, Foxm1, Cdc73, Gria2, Atp1b3, Borcs5, Crcp, Sox9, Anxa5, Crbn, Wdfy2, Mlxip, Capza1, Nrg2, Rgcc, Meis2, Lrrc8a, Fdx2, Eftud2,
Unk, Ppp3r1, Rpl13a, Stk36, Atad2b, Nsa2, Rnf169, Tmed3, Triap1, Dcc, Uqcrc1, Rasl2-9, Rab7b, Xrcc4, Mark4, Gsk3b, Rubcn, Tmem11, Patl1, Rabep2, Ehmt1, Cep162, Mphosph9, Catspere2, Ss18l2,
Pum1, H2bc12, Prdm9, Inpp5k, Zfp994, Slc35a3, Tmub1, Ppp1r35, Crocc, Banf1, Mrps26, Agpat1, Ptdss1, Fbxl12, Rev3l, Ubr4, Tpgs2, Tmem59, H2ac22, D5Ertd579e, Ppcs, Uggt2, Dhrs4, Slc25a53, Slc17a9,
Mex3c, Recql5, Zfp874b, Chchd5, 6820408C15Rik, Tpp2, Birc3, Dctd, Dbt, Rapgef2, Arhgap42, Leprot, Kat2b, Ankrd39, Pals1, Senp2, Slx1b, Vps25, Ttc19, Med31, Mdn1, Pde6d, Numbl, Nr2c2ap, Scai,
Rnf146, Mki67, Lamtor2, Mfsd12, Zdhhc18, Pus3, Ptdss2, Sfxn3, Ppp2ca, Palb2, Ubap2l, Asnsd1, Morf4l1, Gcdh, Oard1, Sf3b1, Stk40, Pcdh9, Ap3s2, Zcchc17, Alkbh7, Eif2b5, Rpl32, Enoph1, Srp14,
Itga4, Dlx1, Gtf3c3, Exd1, Hhex, Idi1, Hivep1, Macrod1, Mtx1, Rad9a, Kctd5, Zmym3, Creb5, Ggps1, Ppp1r10, Cdk2, Wdr47, Cacnb3, Dgkq, Timm21, Sbk1, Tspoap1, Hsf1, Dpf2, Pak5,
Bhlhe40, Usp27x, Mrpl33, Vasp, Pak1ip1, Gbe1, Ndufb10, Dexi, Zfpl1, Klhl42, Septin2, Mvd, Tut7, Fbxo7, Kat7, Lysmd4, Tedc1, Dusp23, Nup188, Gng5, Timm17a, Slc23a2, Pik3c3, Aldh18a1, Cstad,
Orc2, Inpp5a, Lin52, Tle4, Prkag1, Golm1, Zkscan2, Nat10, Atp8b5, Zfp784, Cflar, Adgrl1, Ptprr, Timm13, Ints10, Mmp16, Rmp64, Uqcrfs1, Slc30a6, Nlrx1, Polrmt, Inpp5j, Mis12, Pnrc1, Zfp524,
Snip1, Cnot12, Edc3, Pdk2, Arhgef1, Cdc23, Bnip1, Cercam, Rab7, Lingo1, Gxylt1, Cfap20, Smyd3, Med4, Rpl35, Rnf20, Exosc10, Bud13, Zfp639, Pygo2, Blzf1, Golt1b, Sdf4, Nkapl, Gnl1,
Rtn3, Colgalt1, Dazap1, Naa25, Atp5mc2, Zfp65, Smc1a, Tipin, Nae1, Abca7, Ankra2, Garre1, Rnf6, Osbpl11, Coq6, Kbtbd7, Rxfp3, Fahd2a, Palmd, Hectd4, Cnot8, Nup210, Lonp1, Zmym2, Lman1,
Serhl, Rusc2, Rgs9bp, Brme1, Kmt5c, Shmt2, Tpt1, Zfp398, Tcf7l2, Usp28, Ebag9, Wbp1, Cp, Ppp1ca, Arrb1, Mrps16, Syn3, Septin1, Dnajc11, Cmpk1, Shc1, Xylb, Dvl3, Tbl2, Actr5,
Zfp119a, Fbxl3, Ldhb, Pgm2l1, Man2c1, Zfp169, Gpatch2l, Tbcd, Mre11a, Mtmr6, Drosha, Tet1, Stx5a, Eaf2, Asb7, Pkd2, Plch1, Ubr1, Abhd13, Obi1, Arhgap21, Cabyr, Tor1aip1, Exosc2, Mideas,
Mink1, Efr3a, Msrb1, Ugcg, Uqcc5, Yju2b, Rxrg, Timmdc1, Itpr2, Asah1, Ric8b, Dhx30, Cfap126, Leo1, Mta2, Pinx1, Mis18bp1, Zfand3, Gtf2b, Bmf, Pex16, Disp3, Nup214, Ptpre, Inip,
Ang, Scap, Pwwp2a, Large2, Snx30, Iqgap3, Napepld, Fzr1, Mynn, Ipp, Senp8, Zfp943, Ufl1, Nmi, Zfp605, Pstk, Lmf2, Cox19, Nkapd1, Dph1, Scn1a, Gm527, Intu, Myo7a, Zfp82,
Iqcg, Mlycd, Fbh1, Cgn, Cpt2, Fra10ac1, Inpp5e, Sars2, Mboat1, Slc4a8, Zfp128, Bnip2, Naxd, Rusc1, Lmf1, Sepsecs, Cbr4, Aph1c, Dpp8, Numb, Mbtd1, Hexim1, Spns1, Coa5, Rcc1l,
Lbr, Ubqln1, Impdh2, Skp1, Uba52, Cnot6l, Srm, Slc35e4, Lars1, Ppp1r12b, Ucp2, Acsf3, Rad50, Gm28041, Lratd1, Kbtbd3, Dusp12, Zfp729a, Tlk1, Lmnb1, Zbtb22, Mrps33, Eef1a1, Tsc2, Kif15,
Polr2a, H2ac20, Lrsam1, Mrm1, Tbc1d22a, Cep83, Trmt6, Ndufaf8, C1rb, Tmem131, Dimt1, Trappc1, Cxxc1, Stx12, Zfp715, Atp5pb, Rwdd2b, Clic1, Cnpy4, Uqcrh, Ddx42, Rpl22l1, Gnl3, Zfp800, Ddx41,
Slc12a6, B4galt5, Gdf11, Pak4, Nphp1, Tefm, Slc46a1, Pip5k1a, Sox4, Trim6, Stx4a, Gda, Rpl18, Atxn7l3, Pdlim2, Zfp963, Armc1, Tsr2, Rbis, Bax, Ccnh, Mocos, Hspe1, Fundc1, Atp10a,
Ice1, Cwf19l2, Tnpo3, Fxr1, Ppp1r3c, Ube2q2, Ubtd2, Mettl9, Rab18, Gnaz, Telo2, Slc27a2, Kntc1, Mob2, Map3k12, Fkbp7, Nipa2, Mapt, Rnasel, Ahcyl2, Mphosph10, Upf2, Pan3, Bloc1s1, Yy1,
Htra1, Pex19, Nacc1, Dpysl3, Prkcz, Dusp3, Rhog, Adipor2, Rmnd5b, Agap3, Tgs1, Mical1, Nxf1, Gm20449, Zfp830, Dnajb6, Srsf5, Zcchc7, Eed, Nacc2, Hal, Arl14ep, Dennd1a, Tnfaip8l2, Oser1,
Sorbs2, Cks1b, Lrrc47, Cirsr, Gabpb2, Snx10, Arf3, Eif5, Gm11042, C1ra, Akap9, Uqcc1, Cdk2ap2, Mapre2, Aasdhppt, Muc1, Stambp, Six3, Mllt3, Zfp846, B2m, Ergic1, Ssbp2, Tlk2, Aga,
Lsm14b, 2810408A11Rik, Trappc6b, Zkscan4, Smim13, Ybx1, Polr3b, Thra, Hspd1, Ubxn2a, Gtpbp3, Tgm1, Actr1b, Srsf6, Mpc2, Entpd1, Sap30, Mnd1, Sirt6, Sart3, Mtif2, Vma22, Trub2, Zfp952, Cdc45,
Rb1cc1, Dtd1, Trappc6a, Selenok, Ap3s1, Cdh18, Eif1, Wdr25, Prim2, Ppcdc, Mrto4, Nol4l, Myl4, Pate2, Zswim1, Grb14, Myo19, Diablo, Cox15, Zc3h15, Phax, Drc8, Chtop, Utp23, Cisd3,
Washc1, Dlst, Sting1, Mrps34, Gpr3, Ctnnd1, Ralgapb, Usp8, Ppwd1, Zfp609, Apc2, Rbm12b1, Exo1, Lpar2, Slc11a1, Tinf2, Smyd4, Nkiras2, Ppfibp1, Mtrr, Mtnd3, Klhdc4, Gla, Plekha8, Misfa,
Miip, Pou6f1, Plxnd1, Rnf123, Ufm1, Nol12, Gnb1, Tbc1d2, Nyap1, Cd81, Zfp87, Manbal, Cebpg, Mccc2, Ppp4r2, Sema6d, Alox5ap, Hjurp, Foxp2, Cldn34c1, Luc7l3, Gopc, Rnps1, Trak1, Mxi1,
Zfp946, Rbm25, Tmem168, Gclc, Nup54, Pfdn5, Rcc2, Eif2b2, Cherp, Parl, Mtap, Mrpl22, Taf15, Tada3, Cdo1, Srpk1, Aida, Ccdc9, Jak3, Arsk, Dnajc14, Mrps14, Slc25a23, Arrdc2, Lamp2,
Mms22l, Angptl8, Eef1akmt2, Gm10778, Lman2l, Prorsd1, Szrd1, Mrps18b, Ido2, Btbd19, Rnpc3, Clic4, Gabpb1, Dcxr, Pcbp2, Arhgap33, Gpr17, Gsr, Fam168a, H2aj, Zdhhc4, Supt3, Tsen54, Klf7, Cep120,
2210016L21Rik, Fosl2, Stxbp2, Nom1, Cdkn2b, Ift70b, Ppp2r2d, Dnai2, Tesmin, Ranbp2, Psph, Supt5, Arhgef12, Hlf, Rangap1, Asgr1, Snx18, Lsg1, Zfp712, Tspyl3, Mpi, Zfp551, Orc3, Ino80c, Ccz1,
Ttc39a, Snx17, Bak1, Slc25a14, Tsg101, Trmt11, Bcl6b, Ppp2r3d, Cnot10, Lrp5, Usp6nl, Tmem163, Ttll5, Gm28778, Med11, Vps29, Tm7sf3, Nhsl1, Pnpla8, Zfp493, Gm28557, Rbm4, Galnt4, Akna, Septin10,
Fbxo33, Zbed4, 3300002I08Rik, Zfp954, Zfp574, Rbm17, Tanc2, Tmem60, Lsm14a, Zfp68, Ppp1r15b, Trim41, Kin, Pcdh19, Maged1, Usp4, Aurka, Mmadhc, Parp2, Crebrf, Aif1l, Gm5617, Elp5, Scaf11, H2bc18,
Mtmr4, Lin9, Gm28036, Snapc4, Ddr1, Kif21b, Arpp19, Arhgef7, Ift70a1, Actr6, Pitpnm1, Utp25, Kalrn, Bbs9, Ppargc1b, Elof1, Supv3l1, Sp3, Kri1, Tomm22, Plekhm3, Fadd, Gpr146, Socs5, 2610008E11Rik,
Zdhhc14, Tubgcp3, Xndc1, Zfp799, Atf5, Fam110a, Ppp4r3b, Ints12, Fam193b, Zfp367, Apbb3, Dnajc13, Sec23ip, Lpcat3, H2az2, Stim1, Gins3, Zfp397, Supt16, Dgkg, Tent2, Morn4, Araf, Zfp768, Dnaaf19,
Polr2b, Ctnnbip1, Zcchc9, Oxsr1, Cyb5d2, Skic8, Zfp563, Kcnn2, Ncaph2, Adprh, Mmgt1, Mthfsd, Mesd, Trip12, Capns1, Odc1, Rundc1, Vapa, Itpk1, Nf1, Gtf2e1, Nudt21, Slc35c1, Slc25a17, Cracd,
Acin1, Zfp160, Ndufb5, Ptcd3, Uspl1, Spryd4, Pcnx2, Psmb7, Fbxo22, Zc3h13, Mpz, Hectd1, Rps10, Mospd3, Cdh2, Pomp, Arglu1, Polr2g, Lrrc66, Ezh1, Usp49, Ferry3, Ltbp1, Bap1, B4galt3,
Tnfrsf22, Rpl6, Mapre1, Brd3, Vcpip1, Shq1, Sf3a3, Czib, Rrm1, Atl3, Fv1, Lyplal1, Tfip11, Trrap, Casp8ap2, Galk2, Ino80b, Noct, Terf2ip, Ankrd52, A830005F24Rik, Gorab, Rab11a, Ppp1r14b, Mbd5,
Rdh14, Nrxn2, Dgke, Lrrc41, Zfp213, Ets2, Dpysl2, Raf1, Lrp6, Bet1l, Zfp688, Csnk2a1, Creb3l2, Nr2f6, Sec22a, Gm3336, Per2, Nfat5, Fbxl8, Mib1, Nrdc, Acsl3, Dhx32, Rap1gap, Rac1,
Ing4, Hmgn2, Kmt5a, Tpp1, Mcrip1, Nabp2, Rapgef1, Mospd2, Xrcc5, Ece2, Ccs, Cars2, Znhit6, Fgd6, Pabpc4, Prr14l, Pou2f2, Edrf1, Smim12, Rsrc2, Neu3, Ctbp1, Upf3b, Ahctf1, Clasp1,
Rabl3, Wasf1, Atp6v1f, Ptgr1, Dnajc7, Tmem179b, Sacm1l, Fbxl9, Dguok, Rhoa, Akap13, Pnpla7, Pkmyt1, Zhx2, Zfp94, Hltf, Rtn4, Atp6ap2, Phpt1, Rhbdd1, Trmt112, Masp1, Pms1, Stk38l, Usp18,
Nf2, Spcs2, Kbtbd4, Nhlrc3, Hspa8, Cope, Dbi, Tgif1, H2ac6, Mxd4, Brf2, Sptbn1, Kcnj10, Sec24c, Rnmt, Zfp759, Wdr82, Sdhb, Natd1, Dnaja2, Mast2, Pcgf6, E130116L18Rik, Ccdc97, Stil,
Meaf6, Rnf10, Nemp2, Exosc7, Slx4ip, Manf, Eme2, Prpf3, Ecsit, Ripor3, Sirt2, Setd2, Rab4b, Elac2, Mtr, Zfp949, Acaca, Zbtb45, Emc10, Pxk, Isoc2b, Eif2d, Stam, Plk1, Dusp6,
Comtd1, Bscl2, Ganab, Fxn, Ctc1, Pepf, Prkce, Comt, Idh1, Ccbe1, Cul2, Pop4, Ap1b1, Trbv12-2, Otud1, Lrrc8c, Slitrk5, Pelo, Agfg1, Glo1, Fchsd1, Ylpm1, Haus8, Ttll11, Plk2,
Preb, R3hdm1, Pxmp4, Zfp566, Zbtb5, Tomm34, Uba1, Sfmbt2, Tcof1, Bbx, Eif2s1, Rnf41, Nlgn2, Btbd9, Rpl37a, Coro1c, Fam229b, Rbm12, Rps27l, Riok2, Sema6b, Mapk1ip1, Smim14, Hadhb, Taf9,
Zfp672, H2ac7, Naa38, Knop1, Prkrip1, Tmt1a, Trim32, Pfdn6, Adcy2, H1f4, Mthfsl, Zmat5, Wiz, Mrpl21, Mrpl51, Gmpr, Noazfp, Sar1a, Abcc10, Tube1, Terf1, Zfp507, Snx27, Rrp9, Ltbr,
Cdc50a, Washc4, Ift172, Brat1, Rit1, Prdm10, Pbdc1, Ncaph, Mapk3, Fbxo9, Pmf1, Ubr5, Suz12, Slc30a9, Polr3g, Trav3-3, Atg14, Yipf5, Commd3, Dis3, Als2, Atpaf1, Glmn, Dcun1d2, Abcd4,
Zfp975, Ak2, Fut4, Tsn, Ube3a, St3gal2, Fgr, Iah1, Ccdc43, Zfp438, Mrps27, Etnk1, Mecr, Txn1, App, Vezt, Echdc1, Tmem39b, Epb41l5, Lmbrd1, Lig4, Cops2, Lnpep, Slirp, Toe1,
Sdc2, Mtmr14, Man1b1, D8Ertd738e, Lrrc75a, Rnf207, Zfp942, Ipo7, Rnf7, Mrpl27, Ilf2, Psd2, Nucks1, Pou3f2, Zfp142, Atg5, Rheb, Tlcd2, Zfp84, Prelid1, Nup88, Dffb, Polr2m, Dync1h1, Sdad1,
Rnasek, Tdrd3, Phf20l1, Peds1, Pex3, Ehmt2, Slc25a11, Crem, Eef1akmt1, Ptch1, Wdr24, Fbxo3, Dhx29, Jmjd4, Esf1, Exoc1, Fau, Pts, Frg1, Ap3m2, Snapc3, Eif2a, Ctbs, Klhl25, Mul1,
Mrps7, Rgs9, Gnptg, Hexim2, Cd63, Trim44, Sars1, Psmb10, Ralgds, Pcsk2, Wdr83os, Clptm1, Hacl2, Gprasp2, Ddias, Cbln3, Hoga1, Xrn1, Pelp1, Mcm2, Tdrkh, Ddx47, N4bp2l2, Txndc16, Rpl7a,
R3hcc1l, Larp4, Hbp1, Synj2bp, Atp6v0a1, Atp5f1b, Pgrmc2, Rpap2, Zfp9, Rtn4rl1, Xpot, Rpf1, Saysd1, Nr2c2, Cog7, Senp1, Bsg, Snapc2, Mmachc, Zfp382, Ccnt2, Prmt7, Hap1, Golga4, Rbmx2,
Traf5, Mrps12, Dnajb4, Metap1d, Bbip1, Rft1, Cab39, Cdkn1b, Penk, Pik3cd, Carm1, Cnp, Tomm6, Scyl2, Rsbn1l, Ralgps1, Cip2a, Stk11, Ankrd24, Cebpa, Atp6v1g2, Zfp429, Uqcc3, Spg7, Wtap,
Rpl26, Mon1a, Gipc1, Ndufs3, Impact, Psmd14, Rps7, Pabpn1, Dido1, Ap5m1, Sh3bp5, Tmem258, Dpm3, Uba7, Kcnk13, Ficd, Hsd17b14, Avpi1, Gria3, Ttll4, Trim67, Cask, Uri1, Arhgap39, Fcho2,
Fbxo8, Ttc21a, Nsl1, Dram1, Coro7, Mlst8, Zmat2, Kdm3b, Cds2, Ccdc163, Alg14, Ilk
